Organism: Xenopus laevis
Source: Alliance of Genome Resources disease annotations
Evidence codes: IEA electronic annotation

Associated genes (1):
- usp48.L (ubiquitin specific peptidase 48 L homeolog): implicated via orthology, IEA based on USP48 (Hsa)

Disease: autosomal dominant nonsyndromic deafness 85
An autosomal dominant nonsyndromic deafness that has material basis in heterozygous mutation in the USP48 gene on chromosome 1p36.
Identifier: DOID:0070605
Synonyms: Deafness, autosomal dominant 85; DFNA85; HEARING LOSS, AUTOSOMAL DOMINANT 85
Parent terms: is a autosomal dominant nonsyndromic deafness
